# Infantile Spasm

Organism: Homo sapiens
Source: Enrichr library DisGeNET
Set type: genes associated with a disease
Resource: https://www.disgenet.org

Genes (47):
- AKT3 (AKT serine/threonine kinase 3)
- ALG13 (ALG13 UDP-N-acetylglucosaminyltransferase subunit)
- ARX (aristaless related homeobox)
- ATXN2 (ataxin 2)
- CDKL5 (cyclin dependent kinase like 5)
- DLX5 (distal-less homeobox 5)
- DNM1 (dynamin 1)
- FOXG1 (forkhead box G1)
- GABRA1 (gamma-aminobutyric acid type A receptor subunit alpha1)
- GABRB3 (gamma-aminobutyric acid type A receptor subunit beta3)
- GRIN1 (glutamate ionotropic receptor NMDA type subunit 1)
- GRIN2B (glutamate ionotropic receptor NMDA type subunit 2B)
- GUF1 (GTP binding elongation factor GUF1)
- HLA-A (major histocompatibility complex, class I, A)
- HLA-C (major histocompatibility complex, class I, C)
- KCNAB2 (potassium voltage-gated channel subfamily A regulatory beta subunit 2)
- KCNQ2 (potassium voltage-gated channel subfamily Q member 2)
- KDM2B (lysine demethylase 2B)
- KIF1A (kinesin family member 1A)
- KPNA7 (karyopherin subunit alpha 7)
- MAGI2 (membrane associated guanylate kinase, WW and PDZ domain containing 2)
- MC2R (melanocortin 2 receptor)
- MLLT1 (MLLT1 super elongation complex subunit)
- MT-ND1 (mitochondrially encoded NADH dehydrogenase 1)
- MTOR (mechanistic target of rapamycin kinase)
- NELFE (negative elongation factor complex member E)
- NR3C1 (nuclear receptor subfamily 3 group C member 1)
- NTRK2 (neurotrophic receptor tyrosine kinase 2)
- PAFAH1B1 (platelet activating factor acetylhydrolase 1b regulatory subunit 1)
- PIGA (phosphatidylinositol glycan anchor biosynthesis class A)
- PLCB1 (phospholipase C beta 1)
- PNPO (pyridoxamine 5'-phosphate oxidase)
- POMC (proopiomelanocortin)
- RIMS2 (regulating synaptic membrane exocytosis 2)
- SCN1A (sodium voltage-gated channel alpha subunit 1)
- SCN2A (sodium voltage-gated channel alpha subunit 2)
- SIK1 (salt inducible kinase 1)
- SLC25A22 (solute carrier family 25 member 22)
- SPTAN1 (spectrin alpha, non-erythrocytic 1)
- ST3GAL3 (ST3 beta-galactoside alpha-2,3-sialyltransferase 3)
- STXBP1 (syntaxin binding protein 1)
- TBC1D24 (TBC1 domain family member 24)
- TCOF1 (treacle ribosome biogenesis factor 1)
- TSC1 (TSC complex subunit 1)
- TSC2 (TSC complex subunit 2)
- WDR45 (WD repeat domain 45)
- ZNHIT3 (zinc finger HIT-type containing 3)
